Organism: Homo sapiens
Source: miEAA, miRPathDB Reactome mature

microRNAs (18):
- hsa-miR-135b-5p
- hsa-miR-16-5p
- hsa-miR-186-5p
- hsa-miR-200a-3p
- hsa-miR-324-5p
- hsa-miR-331-3p
- hsa-miR-346
- hsa-miR-34a-3p
- hsa-miR-34b-5p
- hsa-miR-34c-3p
- hsa-miR-423-3p
- hsa-miR-493-3p
- hsa-miR-615-3p
- hsa-miR-653-5p
- hsa-miR-6716-5p
- hsa-miR-744-5p
- hsa-miR-92a-1-5p
- hsa-miR-92a-3p

microRNA set: Degradation of beta-catenin by the destruction complex
